Disease: Skin/Hair/Eye Pigmentation, Variation In, 11
Species: Homo sapiens
Database: Rat Genome Database disease ontology annotations
Identifier: DOID:9003127
Synonyms: Melanesian Blond Hair; SHEP11; Skin-Hair-Eye Pigmentation 11, Blue-Nonblue Eyes
Parent terms: is a pigmentation disease; is a Skin Abnormalities
Evidence codes: IAGP association of genotype and phenotype

Genes annotated directly (1):
- TYRP1 (tyrosinase related protein 1): IAGP from OMIM; IAGP from ClinVar PMID:22556244; IAGP from ClinVar PMID:25741868
